Organism: Homo sapiens
Source: miEAA, Cellular miRNAome Highly expressed mature

microRNAs (14):
hsa-miR-22-3p, hsa-miR-10a-5p, hsa-miR-181a-5p, hsa-let-7f-5p, hsa-miR-27a-3p, hsa-miR-141-3p, hsa-let-7a-5p, hsa-miR-192-5p, hsa-miR-143-3p, hsa-miR-191-5p, hsa-miR-30a-5p, hsa-miR-26a-5p, hsa-miR-21-5p, hsa-miR-182-5p

microRNA set: Highly expressed in Biliosphere
